Disease: distal myopathy Tateyama type
Species: Caenorhabditis elegans
Database: Alliance of Genome Resources disease annotations
Description: A distal myopathy that has material basis in heterozygous mutation in the caveolin-3 gene (CAV3) on chromosome 3p25.
Identifier: DOID:0111191
Synonyms: distal muscular dystrophy Tateyama type; MPDT
Parent terms: is a autosomal dominant disease; is a distal myopathy; is a congenital structural myopathy
Evidence codes: IEA electronic annotation

Associated genes (1):
- cav-1 (Caveolin;Caveolin-1): implicated via orthology, IEA based on CAV3 (Hsa)
